# Samal PACAP early induction in Neuroscreen-1 cells

Organism: Homo sapiens
Source: Enrichr library Enrichr Users Contributed Lists 2020
Set type: gene lists contributed by users
Resource: https://maayanlab.cloud/Enrichr

Genes (216):
CBX2, JADE1, TIGAR, KLF4, RNFT1, SIPA1L2, CREM, NR4A3, TCAF1, MIR450A1, EIF1, FOS, CENPI, EHD4, CITED2, SERTAD1, PKP2, SLC9A2, OGFRL1, GAREM1, LMO1, SMIM3, CPEB4, ANKRD34B, TLE3,
CWC25, CSRNP1, PARP9, MAT2A, HMGCR, BTG2, SIRT1, OLFML3, FGF21, PIM3, IER5L, P2RY12, RNF19B, SOX4, MIR501, GAS1, CBARP, ANKRD34C, TFRC, RAB7B, PLN, PLK2, ARL4D, GPR3, PDE4D,
MCAM, PRRG4, PLK3, MIR450B, MIR29A, DUSP4, BDKRB2, SPAG4, RHOF, BAHD1, FOSB, DUSP8, CPEB2, SRXN1, GAS5, NR6A1, ZDBF2, SLC25A25, GADD45G, TMEM120B, MSMO1, EBF3, CITED1, ERRFI1, ALPP,
TOB1, CCDC92, CDR2L, SIK3, MIR362, EMD, CNKSR3, MIDN, HSPB8, PAG1, CBX8, NAB2, TMEM198, GPAT3, MIR218-1, IL6, CISH, JUND, RNF122, STC1, HPS4, VWA5A, ICA1, LRRC3, SRRM4,
MEF2D, NFKB1, ELOVL6, PTP4A1, GPR50, DUSP2, TIPARP, MPZL3, IER2, ID3, INAFM2, CNN1, GPR22, FGF7, ZFP36, IER3, RHOT1, SLC10A3, RNF139, SLC22A25, MAP2K3, FAM78A, PI16, UBC, ATXN7,
PFKFB4, CLK1, LAMA5, ARRDC3, MGAT1, HERC4, UBE2J1, MIR503, FOSL1, SPDL1, DYRK3, DDIT4, METRNL, TSLP, PLXNA2, CCDC6, JUN, FANCE, MIA3, ALPI, PFDN4, PMVK, HMGCS1, SYT4, NETO2,
ARC, TXNDC5, SCN9A, CLN8, MAFF, DUSP1, SLIT2, EGR1, VGF, SRRD, SLC7A11, PHLDA1, TMSB10, PVR, STARD4, ITPKC, USP2, CENPL, EGR4, SGMS2, COQ10B, ELL2, IPPK, GADD45B, B3GNT2,
MARS2, AZIN1, ANKRD37, RHOB, MAPKAPK2, DDX41, RBM12, CEBPB, ENHO, CLSTN3, EID3, JUNB, TREX1, IRF6, CTU2, IFRD1, SKIL, RGS2, SLC22A10, CBX4, CGA, HOMER1, SPATA2L, MMD, NPPC,
C2CD4B, PTGES, ARL5B, FOSL2, NYAP2, RPL22L1, SLC22A9, SPRY4, NR4A1, ALPG, HBEGF, UCN2, NABP1, SIK1, MIR212, HES1
